# regulation of odontogenesis

Organism: Danio rerio
Source: Gene Ontology annotations
Aspect: biological process
Evidence codes: IGI genetic interaction; IMP mutant phenotype

Any process that modulates the frequency, rate or extent of the formation and development of a tooth or teeth.

Genes annotated directly (6):
- csf1ra (colony stimulating factor 1 receptor, a): acts upstream of or within, IGI with ZFIN:ZDB-GENO-200521-22 PMID:31932352
- csf1rb (colony stimulating factor 1 receptor, b): acts upstream of or within, IGI with ZFIN:ZDB-GENO-200521-22 PMID:31932352
- rspo3 (R-spondin 3): acts upstream of or within, IGI with ZFIN:ZDB-CRISPR-211118-1, ZFIN:ZDB-CRISPR-211118-2, ZFIN:ZDB-CRISPR-211118-3, ZFIN:ZDB-CRISPR-211118-4 PMID:33712657; IMP PMID:33712657
- trrap (transformation/transcription domain-associated protein): acts upstream of or within, IMP PMID:34934055
- tspeara (thrombospondin-type laminin G domain and EAR repeats a): acts upstream of or within, IGI with ZFIN:ZDB-GENO-240617-2 PMID:37009414
- tspearb (thrombospondin-type laminin G domain and EAR repeats b): acts upstream of or within, IGI with ZFIN:ZDB-GENO-240617-2 PMID:37009414

Identifier: GO:0042481
Synonyms: regulation of tooth development
Parent terms: is a regulation of animal organ morphogenesis
Regulates: regulates odontogenesis
